Organism: Aspergillus nidulans FGSC A4
Source: Gene Ontology annotations
Aspect: biological process
Evidence codes: IEA electronic annotation; IMP mutant phenotype

Genes annotated directly (1):
- gatA (4-aminobutyrate transaminase gatA): involved in, IMP PMID:2505051; IEA

GO term: GABA shunt
The chemical reactions and pathways resulting in the formation of succinate from L-glutamate via gamma-aminobutyrate (GABA), bypassing two steps of the TCA cycle. It operates through the sequential conversion of glutamate to GABA by glutamate decarboxylase, transamination of GABA to succinic semialdehyde by GABA transaminase, and oxidation of succinic semialdehyde to succinate by succinate semialdehyde dehydrogenase.
Identifier: GO:0006540
Synonyms: 4-aminobutyrate shunt; gamma aminobutyrate shunt; gamma-aminobutyrate shunt; glutamate decarboxylation to succinate
Parent terms: is a succinate metabolic process; is a glutamate metabolic process; is a proteinogenic amino acid metabolic process
